# mbl2

Organism: Homo sapiens
Source: Enrichr library Jensen TISSUES
Set type: genes or proteins expressed in a tissue or cell type
Resource: http://tissues.jensenlab.org/

Genes (17):
- CCL3L3 (C-C motif chemokine ligand 3 like 3)
- FAM167A (family with sequence similarity 167 member A)
- FCN1 (ficolin 1)
- FCN2 (ficolin 2)
- FCN3 (ficolin 3)
- GALNT12 (polypeptide N-acetylgalactosaminyltransferase 12)
- KDM5D (lysine demethylase 5D)
- MAGEA3 (MAGE family member A3)
- MASP1 (MBL associated serine protease 1)
- MASP2 (MBL associated serine protease 2)
- MBL2 (mannose binding lectin 2)
- PRPF40A (pre-mRNA processing factor 40A)
- PXMP4 (peroxisomal membrane protein 4)
- SFTPA1 (surfactant protein A1)
- SLC11A1 (solute carrier family 11 member 1)
- TTC28 (tetratricopeptide repeat domain 28)
- ZBTB40 (zinc finger and BTB domain containing 40)
